Organism: Homo sapiens
Source: CellMarker 2.0
Tissue: Airway
Condition: normal

Marker genes (4):
- CD163 (CD163 molecule): experiment (PMID 33765436)
- ITGAV (integrin subunit alpha V): experiment (PMID 33765436)
- MARCO (macrophage receptor with collagenous structure): experiment (PMID 33765436)
- MRC1 (mannose receptor C-type 1): experiment (PMID 33765436)

Cell type: Macrophage, Airway
Cell Ontology: CL:0000235
Papers: Longitudinal profiling of respiratory and systemic immune responses reveals myeloid cell-driven lung inflammation in severe COVID-19. Immunity 2021 (PMID 33765436)
